Gene set: ZNF532 human tf ARCHS4 coexpression
Species: Homo sapiens
Database: Enrichr library ARCHS4 TFs Coexp
Set type: genes whose expression correlates most with the named gene across public RNA-seq samples
Resource: http://amp.pharm.mssm.edu/archs4

Genes (299):
TUB PTPRG DCC CNTFR ZNF423 PFN2 CACNG7 POU2F1 NASP USP22 NES ALDH7A1 SEPTIN11 TET1 CPT1C NR2F1 GPRC5B IGLON5 TENM4 PSIP1 TUBB3 DPYSL2 AKAP6 ELAVL4 PKIA
ADD2 ARNT2 RBPMS2 SBK1 CD24 CDKL5 DCLK2 CELF3 SOX11 ZSCAN10 ADGRL3 TP53BP1 NOVA1 SEPTIN3 TRIM24 GRIK3 COL4A5 SCN3A SDK2 CACNA2D1 ASTN1 BCL9 SPTAN1 NPAS3 RBFOX2
FRAS1 PCDHB2 GPC4 RFX3 RND2 ZNF704 MAGED1 WSCD1 SYT6 POU3F3 KIF1A PRDM14 USP44 FBN3 DRAXIN ANKRD50 GPR176 SHC3 TJP1 DBN1 TENM3 ABHD12B RHBDL3 ZNF462 FGFR2
TNRC6A CDH2 TUBB CTTNBP2 HIP1 CSRNP3 TCF7L1 SYT11 TRIM71 FARP1 CAMSAP2 HDAC2 ACVR2B IL17RD WNK2 FGFR1 CADM4 IGF2BP3 MYEF2 AGAP1 MAP2 LARGE1 LRRK1 SEMA6A NAV1
PTBP2 PODXL RCOR2 FNBP1L NLGN3 NAV2 FZD3 KALRN AKT3 ROBO1 NANOG SETBP1 ZNF445 CBX5 CTNNA2 ENAH ADGRL2 SLC7A3 TAOK1 IPO9 NCAM1 ZNF738 CLDN6 APELA SALL2
GRIK5 FAT4 GJC1 QKI VRTN CELSR2 CTNND2 AASS PHC1P1 FMNL2 AFDN RGMA NINL TUBB2B ARHGEF9 POU3F2 TRIM2 CXADR MTA3 TCF4 PTPRS CDON B4GALNT4 TTC3 GULP1
MLLT11 PTPRD STOX2 ABI2 LRP6 ILDR2 VANGL2 TMEFF1 B3GAT1 KLHL7 ITSN1 DPPA4 CEP170 SFRP2 PGAP1 MTCL2 PHC1 MAGED4B TMEM47 AGPAT4 CORO2B FZD7 SALL4 MPDZ HHLA1
TRO KCNQ2 FEZ1 ZIC2 SNRPN DZIP1 ANK2 FAM171A1 CLASP1 PHLDB1 ADCY2 TNKS NREP NLGN2 SFRP1 RP3-403A15.5 CHD7 SALL1 EXTL3 WASF3 NXN TRIB2 NLGN4X ARK2C RASAL2
RP11-382A20.3 TYRO3 MYH10 WSB1 PTPN13 MARCKSL1 ARHGAP21 CASK ADAMTS7 CECR2 VASH2 DIP2C MAGI1 TIA1 DYNC1LI2 TERF1 PCDHGB6 GLI2 ZIC3 DPYSL3 BICD1 LRIG1 SEPHS1 C14orf132 CSMD2
FAM131B SH3PXD2B SRGAP3 GABRB3 GLG1 INPP5F FRMD4A ZFP42 PLEKHA5 TBC1D16 KDM5B NKAIN1 IGF1R KIAA1549 PLEKHG4B GPR173 DNMT3B JAM3 ADGRL1 NCAN DLG5 PTK2 PBX1 GPR137C KIF3C
ARMCX2 SLC39A10 STMN1 DCHS1 COL26A1 DNMT3A DPYSL5 ZDHHC22 LLGL1 RIMKLB QSER1 C13orf42 MAGED4 CELSR3 CACHD1 KIF1B CLIP3 TUBA1A BMPR1A YLPM1 MEGF10 PRR36 SOX2 PRRC2B MIB1
SINHCAF ADGRB3 GALNT17 TMEM178B CRMP1 FAT3 PTCH1 NFASC ZNF608 LIN28A TEAD2 EFNB2 ANOS1 IGF2BP1 SKIDA1 KIDINS220 DCLK1 MAP1B LRRC7 RCN2 AUTS2 POU5F1 NEO1 NTRK3
